Compound: PARAOXON
Species: Homo sapiens
Database: DSigDB
Evidence: PubChem bioassay activity

Targets (5):
- AR (androgen receptor): Ratio Potency (uM) 14.6183 uM; Potency 15.4845 uM; Ratio Potency (uM) 17.5909 uM; AR Potency (uM) 55.1482 uM
- CYP19A1 (cytochrome P450 family 19 subfamily A member 1)
- ESR1 (estrogen receptor 1): Potency 22.1456 uM; Ratio Potency (uM) 22.1456 uM; Potency 38.8952 uM; Ratio Potency (uM) 43.6412 uM
- NR1H4 (nuclear receptor subfamily 1 group H member 4)
- PPARG (peroxisome proliferator activated receptor gamma): Potency 22.1456 uM
